Organism: Bos taurus
Source: Gene Ontology annotations
Aspect: molecular function
Evidence codes: IBA biological aspect of ancestor; IEA electronic annotation; ISS sequence or structural similarity

Genes annotated directly (2):
- BPNT1: enables, IEA; ISS; IBA
- BPNT2: enables, IEA; ISS

GO term: 3'(2'),5'-bisphosphate nucleotidase activity
Catalysis of the reaction: adenosine 3',5'-bisphosphate + H2O = adenosine 5'-phosphate + phosphate.
Identifier: GO:0008441
Synonyms: 3'(2'),5' bisphosphate nucleotidase activity
Parent terms: is a nucleotidase activity
